Organism: Gallus gallus
Source: miRDB v6.0
Method: targets predicted by MirTarget, scored from 50 to 100; a score above 80 is most likely real

Predicted targets, score 80 to 90 (18):
- CEP44 (centrosomal protein 44)
- CLOCK (clock circadian regulator)
- CNKSR3 (CNKSR family member 3)
- CREB3L2 (cAMP responsive element binding protein 3 like 2)
- CUL2 (cullin 2)
- FAM184A (family with sequence similarity 184 member A)
- FBXL21 (F-box and leucine rich repeat protein 21)
- FLRT2 (fibronectin leucine rich transmembrane protein 2)
- KAT6B (lysine acetyltransferase 6B)
- LEO1 (LEO1 homolog, Paf1/RNA polymerase II complex component)
- MBNL1 (muscleblind like splicing regulator 1)
- MTMR6 (myotubularin related protein 6)
- MTX3 (metaxin 3)
- POT1 (protection of telomeres 1)
- TAF2 (TATA-box binding protein associated factor 2)
- TASLL2 (TLR adaptor interacting with endolysosomal SLC15A4 like 2)
- YY2 (YY2 transcription factor)
- ZFYVE16 (zinc finger FYVE-type containing 16)

Predicted targets, score 90 to 100 (9):
TPD52L1, BEND4, ARID2, ARPC2, SLC25A24, GRID1, TDP1, SGMS2, PPARG

Transcript models since retired from RefSeq, score 80 or more (38):
XM_004935493 XM_004935494 XM_004937551 XM_004937554 XM_004941481 XM_015277314 XM_015277315 XM_015277316 XM_015278173 XM_015278174 XM_015278175 XM_015278176 XM_015278177 XM_015278178 XM_015278179 XM_015280667 XM_015280903 XM_015281336 XM_015281338 XM_015283988 XM_015284251 XM_015284475 XM_015284477 XM_015284478 XM_015284479
XM_015284480 XM_015284481 XM_015284482 XM_015285396 XM_015287932 XM_015290845 XM_015290847 XM_015290848 XM_015290852 XM_015290853 XM_015292931 XM_419584 XM_422361

microRNA: gga-miR-12210-3p
